Disease: Lisch epithelial corneal dystrophy
Species: Drosophila melanogaster
Database: Alliance of Genome Resources disease annotations
Description: An epithelial and subepithelial dystrophy that is characterized by bilateral or unilateral, gray, band-shaped, and feathery opacities that sometimes appeared in whorled patterns and that has material basis in the MCOLN1 gene on Chr. 19.
Identifier: DOID:0060450
Synonyms: band-shaped and whorled microcystic corneal epithelial dystrophy; LECD
Parent terms: is a epithelial and subepithelial dystrophy; is a X-linked dominant disease
Evidence codes: IEA electronic annotation

Associated genes (2):
- Trpml (Transient receptor potential cation channel, mucolipin): implicated via orthology, IEA based on MCOLN1 (Hsa)
- CG42638 (uncharacterized protein): implicated via orthology, IEA based on MCOLN1 (Hsa)
